Combined oxidative phosphorylation defect type 14 ORPHA:319519
Homo sapiens, Enrichr library Orphanet Augmented 2021

Set type: genes associated with a disease
Resource: http://www.orphadata.org/

Genes (101):
ADPRM, AKR7A2, ALKBH3, ATRAID, BABAM2, BNIP1, C1orf50, CCDC167, COMMD1, COMMD10, COPS3, COPS4, COX10, CTNNBL1, CUTC, DAD1, DCPS, DDX28, EIF2B3, EIPR1, ELP6, EXOSC5, FARS2, FASTKD5, FXN,
GON7, GPN1, GSS, GTF3A, GTF3C6, HACL1, HAX1, HINT2, HSD17B10, IDH3B, IMMP2L, ITPA, KARS1, KATNA1, LAMTOR2, LSM1, LSM6, MAD2L1BP, MDP1, MED27, MRM3, MRPL11, MRPL16, MRPL18, MRPL24,
MRPL37, MRPL39, MRPL40, MRPL54, MRPL58, MRPL9, MRPS18A, MRPS35, MRPS7, NDUFA12, NHEJ1, NSMCE1, PEX3, PIH1D1, PLGRKT, PMS2P1, POLR1H, POLR2G, PPP1CA, PRIMPOL, PSMA1, PSMA5, PSMB1, PSMB3, PSMG2,
PYM1, RPA2, RTN4IP1, SCFD2, SDHB, SHLD1, SLC25A20, SNAPIN, SNRNP40, SNX17, SPIN2B, STN1, STX8, SWI5, TFB2M, THYN1, TOMM6, TRMT61B, TTC27, UCHL3, UROD, USP39, UXT, VDAC3, WDR46,
ZC3HC1
